PMC11276752__F1
Homo sapiens, Harmonizome dataset PFOCR Pathway Figure Associations 2024

Deciphering Drug Resistance: Investigating the Emerging Role of Hyaluronan Metabolism and Signaling and Tumor Extracellular Matrix in Cancer Chemotherapy (Pathway Figure Optical Character Recognition, )

Study: PMC11276752
Link: https://pfocr.wikipathways.org/figures/PMC11276752__F1.html
Set type: pathway
Association: protein-pathway associations extracted from figures in published literature
Measurement: association by literature curation

Genes (7):
CD44, HAS1, HAS2, HAS3, RHO, UGDH, UXS1
